Gene list: rac1
Organism: Homo sapiens
Source: Harmonizome dataset Phosphosite Textmining Biological Term Annotations
Set type: biological term
Association: protein-biological term associations by occurrence of biological term in abstracts of publications describing phosphosite on protein
Measurement: association by text-mining
ras-related C3 botulinum toxin substrate 1 (rho family, small GTP binding protein Rac1). The protein encoded by this gene is a GTPase which belongs to the RAS superfamily of small GTP-binding proteins. Members of this superfamily appear to regulate a diverse array of cellular events, including the control of cell growth, cytoskeletal reorganization, and the activation of protein kinases. Two transcript variants encoding different isoforms have been found for this gene. [provided by RefSeq, Mar 2009] (NCBI Entrez Gene Database, 5879)

Genes (129):
- ACTN4 (actinin alpha 4)
- ADD1 (adducin 1)
- AKT1 (AKT serine/threonine kinase 1)
- AQP9 (aquaporin 9)
- ARAP3 (ArfGAP with RhoGAP domain, ankyrin repeat and PH domain 3)
- ARHGAP22 (Rho GTPase activating protein 22)
- ARHGAP31 (Rho GTPase activating protein 31)
- ARHGDIA (Rho GDP dissociation inhibitor alpha)
- ARHGDIB (Rho GDP dissociation inhibitor beta)
- ARHGEF4 (Rho guanine nucleotide exchange factor 4)
- ARHGEF7 (Rho guanine nucleotide exchange factor 7)
- ATF2 (activating transcription factor 2)
- BAD (BCL2 associated agonist of cell death)
- BCAR1 (BCAR1 scaffold protein, Cas family member)
- BCL10 (BCL10 immune signaling adaptor)
- BCL2 (BCL2 apoptosis regulator)
- CASP1 (caspase 1)
- CAV1 (caveolin 1)
- CBL (Cbl proto-oncogene)
- CCR5 (C-C motif chemokine receptor 5)
- CD28 (CD28 molecule)
- CDH5 (cadherin 5)
- CFL1 (cofilin 1)
- CHN2 (chimerin 2)
- CLASP2 (cytoplasmic linker associated protein 2)
- CREB1 (cAMP responsive element binding protein 1)
- CRYAB (crystallin alpha B)
- CSNK1E (casein kinase 1 epsilon)
- CTNNB1 (catenin beta 1)
- CTTN (cortactin)
- CXCR4 (C-X-C motif chemokine receptor 4)
- DAPP1 (dual adaptor of phosphotyrosine and 3-phosphoinositides 1)
- DCD (dermcidin)
- DCX (doublecortin)
- DEF6 (DEF6 guanine nucleotide exchange factor)
- DLG4 (discs large MAGUK scaffold protein 4)
- DOCK1 (dedicator of cytokinesis 1)
- DOCK6 (dedicator of cytokinesis 6)
- DOCK7 (dedicator of cytokinesis 7)
- DYNLT1 (dynein light chain Tctex-type 1)
- ECT2 (epithelial cell transforming 2)
- EGFR (epidermal growth factor receptor)
- EPHA2 (EPH receptor A2)
- EZR (ezrin)
- FOXO3 (forkhead box O3)
- GAB1 (GRB2 associated binding protein 1)
- GMFG (glia maturation factor gamma)
- GNAZ (G protein subunit alpha z)
- GSK3B (glycogen synthase kinase 3 beta)
- IQGAP1 (IQ motif containing GTPase activating protein 1)
- ITGA4 (integrin subunit alpha 4)
- ITGB2 (integrin subunit beta 2)
- JUN (Jun proto-oncogene, AP-1 transcription factor subunit)
- KALRN (kalirin RhoGEF kinase)
- KDR (kinase insert domain receptor)
- LIMK2 (LIM domain kinase 2)
- LTB4R2 (leukotriene B4 receptor 2)
- MAP2K1 (mitogen-activated protein kinase kinase 1)
- MAP2K3 (mitogen-activated protein kinase kinase 3)
- MAP2K4 (mitogen-activated protein kinase kinase 4)
- MAP2K6 (mitogen-activated protein kinase kinase 6)
- MAP3K11 (mitogen-activated protein kinase kinase kinase 11)
- MAPK1 (mitogen-activated protein kinase 1)
- MAPK10 (mitogen-activated protein kinase 10)
- MAPK14 (mitogen-activated protein kinase 14)
- MAPK3 (mitogen-activated protein kinase 3)
- MAPK4 (mitogen-activated protein kinase 4)
- MAPK6 (mitogen-activated protein kinase 6)
- MAPK8 (mitogen-activated protein kinase 8)
- MDM2 (MDM2 proto-oncogene)
- MET (MET proto-oncogene, receptor tyrosine kinase)
- MITF (melanocyte inducing transcription factor)
- MSN (moesin)
- MYL12B (myosin light chain 12B)
- MYL9 (myosin light chain 9)
- NET1 (neuroepithelial cell transforming 1)
- NF2 (NF2, moesin-ezrin-radixin like (MERLIN) tumor suppressor)
- NGEF (neuronal guanine nucleotide exchange factor)
- NHERF1 (NHERF family PDZ scaffold protein 1)
- NOS3 (nitric oxide synthase 3)
- NOXA1 (NADPH oxidase activator 1)
- NPHS1 (NPHS1 adhesion molecule, nephrin)
- NREP (neuronal regeneration related protein)
- NTRK2 (neurotrophic receptor tyrosine kinase 2)
- NYAP2 (neuronal tyrosine-phosphorylated phosphoinositide-3-kinase adaptor 2)
- PACSIN1 (protein kinase C and casein kinase substrate in neurons 1)
- PAK1 (p21 (RAC1) activated kinase 1)
- PAK2 (p21 (RAC1) activated kinase 2)
- PARD3 (par-3 family cell polarity regulator)
- PARVA (parvin alpha)
- PDGFRB (platelet derived growth factor receptor beta)
- PLA2G4A (phospholipase A2 group IVA)
- PLCG1 (phospholipase C gamma 1)
- PLD2 (phospholipase D2)
- PLK1 (polo like kinase 1)
- PPP1R12A (protein phosphatase 1 regulatory subunit 12A)
- PRDX6 (peroxiredoxin 6)
- PREX1 (phosphatidylinositol-3,4,5-trisphosphate dependent Rac exchange factor 1)
- PRKCD (protein kinase C delta)
- PTK2 (protein tyrosine kinase 2)
- PTK2B (protein tyrosine kinase 2 beta)
- PXN (paxillin)
- RAC1 (Rac family small GTPase 1)
- RACGAP1 (Rac GTPase activating protein 1)
- RAF1 (Raf-1 proto-oncogene, serine/threonine kinase)
- RDX (radixin)
- RHOA (ras homolog family member A)
- RPS6 (ribosomal protein S6)
- RPS6KB1 (ribosomal protein S6 kinase B1)
- SDCBP (syndecan binding protein)
- SGK1 (serum/glucocorticoid regulated kinase 1)
- SH3BP2 (SH3 domain binding protein 2)
- SHC1 (SHC adaptor protein 1)
- SHCBP1 (SHC binding and spindle associated 1)
- SRC (SRC proto-oncogene, non-receptor tyrosine kinase)
- STAT1 (signal transducer and activator of transcription 1)
- STAT3 (signal transducer and activator of transcription 3)
- STAT5B (signal transducer and activator of transcription 5B)
- STMN1 (stathmin 1)
- SYK (spleen associated tyrosine kinase)
- TIAM1 (TIAM Rac1 associated GEF 1)
- TIAM2 (TIAM Rac1 associated GEF 2)
- TRIO (trio Rho guanine nucleotide exchange factor)
- VASP (vasodilator stimulated phosphoprotein)
- VAV1 (vav guanine nucleotide exchange factor 1)
- VAV3 (vav guanine nucleotide exchange factor 3)
- VIM (vimentin)
- WASF1 (WASP family member 1)
- ZAP70 (zeta chain of T cell receptor associated protein kinase 70)
